18S rRNA (adenine(1779)-N(6)/adenine(1780)-N(6))-dimethyltransferase activity
Drosophila melanogaster, Gene Ontology annotations

Catalysis of the reaction: 4 S-adenosyl-L-methionine + adenine(1779)/adenine(1780) in 18S rRNA = 4 S-adenosyl-L-homocysteine + N(6)-dimethyladenine(1779)/N(6)-dimethyladenine(1780) in 18S rRNA.

Identifier: GO:0052909
Parent terms: is a rRNA (adenine-N6,N6-)-dimethyltransferase activity
Aspect: molecular function
Evidence codes: IEA electronic annotation; ISS sequence or structural similarity

Genes annotated directly (1):
- CG11837 (uncharacterized protein): enables, IEA; ISS
